Organism: Homo sapiens
Source: Enrichr library Rummagene transcription factors
Set type: gene sets mined from supplementary tables of open-access papers
Resource: https://rummagene.com/

Genes (16):
ACAT2, DHCR24, DHCR7, FDFT1, FDPS, GGPS1, HADHB, HMGCR, HMGCS1, HSD17B7, LBR, LSS, MSMO1, MVD, NSDHL, SQLE

Set: PMC6151027-12864 2018 5080 MOESM4 ESM.xlsx-Cholesterol Biosynthesis 17 AR--Symbol AR
Study: PMC6151027
